RISC-loading complex
Caenorhabditis elegans, Gene Ontology annotations

A trimeric protein complex required for the formation of a mature RNA-induced silencing complex (RISC). In humans the complex is composed of the endonuclease Dicer (DICER1), TRBP (TARBP2) and the Argonaute protein Ago2 (EIF2C2/AGO2). Within the complex, Dicer and TRBP are required to process precursor miRNAs (pre-miRNAs) to mature miRNAs and then load them onto Ago2. Ago2 bound to the mature miRNA constitutes the minimal RISC and may subsequently dissociate from Dicer and TRBP. This complex has endoribonuclease activity.

Identifier: GO:0070578
Synonyms: microRNA loading complex; miRLC
Parent terms: is a endoribonuclease complex
Aspect: cellular component
Evidence codes: IBA biological aspect of ancestor

Genes annotated directly (2):
- dcr-1 (Death-promoting deoxyribonuclease): part of, IBA
- rde-4 (DRBM domain-containing protein): part of, IBA
